PMC7067140 F1
Homo sapiens, Enrichr library PFOCR Pathways 2023

Study: PMC7067140
Set type: genes read from a pathway figure of a published paper
Resource: https://pfocr.wikipathways.org/

Genes (18):
- ACLY (ATP citrate lyase)
- CS (citrate synthase)
- FASN (fatty acid synthase)
- FH (fumarate hydratase)
- FLNB (filamin B)
- G6PC1 (glucose-6-phosphatase catalytic subunit 1)
- GAPDH (glyceraldehyde-3-phosphate dehydrogenase)
- GAPDH-PS15
- GDA (guanine deaminase)
- GLS (glutaminase)
- GP2 (glycoprotein 2)
- GPI (glucose-6-phosphate isomerase)
- HIF1A (hypoxia inducible factor 1 subunit alpha)
- HK2 (hexokinase 2)
- LDHA (lactate dehydrogenase A)
- MYC (MYC proto-oncogene, bHLH transcription factor)
- PIGQ (phosphatidylinositol glycan anchor biosynthesis class Q)
- SLC1A5 (solute carrier family 1 member 5)
